Organism: Gallus gallus
Source: Gene Ontology annotations
Aspect: molecular function
Evidence codes: IEA electronic annotation

Genes annotated directly (2):
- KMT5B (lysine methyltransferase 5B): enables, IEA
- TP53BP1 (tumor protein p53 binding protein 1): enables, IEA

GO term: histone H4K20me methyltransferase activity
Catalysis of the reaction: N(6)-methyl-L-lysyl(20)-[histone H4] + S-adenosyl-L-methionine = H+ + N(6),N(6)-dimethyl-L-lysyl(20)-[histone H4] + S-adenosyl-L-homocysteine. This reaction is the addition of a methyl group to the monomethylated lysine residue at position 20 of histone H4, producing H4K20me2.
Identifier: GO:0140941
Synonyms: histone H4 methyl lysine(20) N-methyltransferase activity (H4-K20 specific); histone H4K20me methylase activity
Parent terms: is a histone H4K20 methyltransferase activity
